decreased somatotroph cell number
Mus musculus, Mouse Genome Informatics, Mammalian Phenotype annotations of single-gene genotypes

reduced number of an acidophilic cell of the anterior pituitary that produces growth hormone, somatotropin

Identifier: MP:0008329
Synonyms: decreased somatotrope number; decreased somatotropic cell number; decreased somatrophic cell number; reduced somatotrope number; reduced somatotropic cell number; reduced somatrophic cell number
Parent terms: is a abnormal somatotroph morphology; is a decreased neuron number
Child terms with annotated genes: absent somatotrophs (5)

Genes whose perturbation gives this phenotype (13):
- Cga (glycoprotein hormones, alpha subunit): Cga<tm1Sac>/Cga<tm1Sac> PMID:7544315
- Gsx1 (GS homeobox 1): Gsx1<tm1Ssp>/Gsx1<tm1Ssp> PMID:8631293
- Pitx2 (paired-like homeodomain transcription factor 2): Pitx2<tm1Sac>/Pitx2<tm1Sac> PMID:11807026
- Wnt4 (WNT family member 4): Wnt4<tm1Amc>/Wnt4<tm1Amc> PMID:9620855
- Sox2 (SRY (sex determining region Y)-box 2): Sox2<tm1Rlb>/Sox2<+> PMID:16932809
- Lep (leptin): Lep<tm1.2Gvcao>/Lep<tm1.2Gvcao> PMID:25116704
- Egr1 (early growth response 1): Egr1<tm1Pch>/Egr1<tm1Pch> PMID:9440815
- Ghrhr (growth hormone releasing hormone receptor): Ghrhr<lit>/Ghrhr<lit> PMID:6194978
- dwt: dwt/dwt
- Drd2 (dopamine receptor D2): Drd2<tm1Ebo>/Drd2<tm1Ebo> PMID:9247268
- Slc6a3 (solute carrier family 6 (neurotransmitter transporter, dopamine), member 3): Slc6a3<tm1Mca>/Slc6a3<tm1Mca> PMID:9247269
- Smpd3 (sphingomyelin phosphodiesterase 3, neutral): Smpd3<tm1Wst>/Smpd3<tm1Wst> PMID:15764706
- Pax8 (paired box 8): Pax8<tm1Pgr>/Pax8<tm1Pgr> PMID:17210747

Further genes annotated to more specific terms (5):
Gh, Insm1, Lhx3, Pou1f1, Prop1
